Organism: Rattus norvegicus
Source: Alliance of Genome Resources disease annotations
Evidence codes: IEA electronic annotation

Associated genes (1):
- Speg (striated muscle enriched protein kinase): implicated via orthology, IEA based on SPEG (Hsa)

Disease: centronuclear myopathy 5
An autosomal recessive centronuclear myopathy characterized by severe neonatal hypotonia, respiratory insufficiency, and difficulty feeding that has material basis in homozygous or compound heterozygous mutation in SPEG on 2q35.
Identifier: DOID:0111222
Synonyms: CNM5; SPEG-RELATED CONDITION; SPEG-RELATED CONGENITAL MYOPATHY; SPEG-RELATED DISORDERS
Parent terms: is a autosomal recessive centronuclear myopathy
